increased size of the head region
Xenopus laevis, Xenbase phenotype annotations

An increase in the size of the head region.

Identifier: XPO:0130062
Synonyms: enlarged head region

Genes whose perturbation gives this phenotype (4):
- ctnnb1.S (catenin beta 1 S homeolog): morpholino injection|mRNA injection PMID:38968117
- nodal1.L (nodal homolog 1 L homeolog): morpholino injection|mRNA injection PMID:38968117
- nodal1.S (nodal homolog 1 S homeolog): morpholino injection|mRNA injection PMID:38968117
- ctnnb1.L (catenin beta 1 L homeolog): morpholino injection|mRNA injection PMID:38968117
